Gene set: SMARCC2
Species: Homo sapiens
Database: Harmonizome dataset Pathway Commons Protein-Protein Interactions
Description: SWI/SNF related, matrix associated, actin dependent regulator of chromatin, subfamily c, member 2. The protein encoded by this gene is a member of the SWI/SNF family of proteins, whose members display helicase and ATPase activities and which are thought to regulate transcription of certain genes by altering the chromatin structure around those genes. The encoded protein is part of the large ATP-dependent chromatin remodeling complex SNF/SWI and contains a predicted leucine zipper motif typical of many transcription factors. Alternatively spliced transcript variants encoding different isoforms have been found for this gene. [provided by RefSeq, Jul 2008] (NCBI Entrez Gene Database, 6601)
Link: http://www.ncbi.nlm.nih.gov/gene/6601
Set type: interacting protein
Association: protein-protein associations from low-throughput or high-throughput protein-protein interaction data
Measurement: association by data aggregation

Genes (1375):
TBL1XR1, MAP4, KRT31, RASSF1, SLC25A5, LYAR, DDX39A, GTPBP4, AGO1, UBA52, NUDC, EFTUD2, CCNB1, RPS17, NUP93, CNN1, RPS24, SMARCD1, SEC23A, RPLP2, MTPN, ARCN1, ETF1, CSTB, EIF2S3,
TIA1, TRIP13, MYBBP1A, SNRPA, USP10, AKAP8, ANK2, SAFB2, YWHAZ, TAF13, PPFIA1, ORC3, PAK4, SCN1A, REST, ACTR2, IRS4, U2SURP, SERBP1, USO1, SLC25A6, SRSF11, GABARAP, BRIX1, RNF2,
DUT, PBRM1, RPL23A, PLRG1, GATAD2A, CAPZB, PAIP2, POLR3E, SF3B4, PAK1, NOC3L, H2AC4, STBD1, MYLK2, MLH1, AURKA, NF1, RFC2, NUDT1, EIF3G, CHRAC1, TSLIG3A, CLTCL1, COPS5, TRA2A,
SAP130, CTNND1, FLNC, IPO7, H3-3A, ELP1, GRWD1, ACTN1, SUGT1, XRN2, TUBGCP3, H3-4, EXOSC2, IRGQ, WDR33, GSN, AKAP9, PUM1, DOK1, SPTBN1, MED27, EPB41L3, HMGB3, GSTP1, CKAP5,
TNFAIP2, ATXN1, HMGB2, GTPBP1, RBM28, PRDX1, ANXA7, NCSTN, TEX10, ILF3, NIPBL, INTS13, NCOR2, EXOSC6, SNRPD2, NEK1, CDC5L, DHX15, TAF1, CHTOP, THOC1, CHD8, CCT5, USP24, ZCCHC8,
YTHDC2, HACD3, PCNT, EIF3E, CANX, TRIM21, MCPH1, RRP1, MORF4L2, POM121, MTHFD1, CCT3, CHEK1, ARGLU1, YEATS4, RPS15A, CCT6A, SNRPB2, UPF1, ERCC1, COPS6, RPS10, PSMD1, CCDC106, CTTN,
DHX36, MAP3K3, AHCY, SUMO2, SAFB, CSTA, C1QBP, SRSF5, ESRRA, VRK1, STK4, SMN2, EXOC1, LONP1, SEC61A1, KIF11, NGEF, DDX21, SAP18, RACGAP1, RPL21, CPSF7, H4C6, LMO7, MRPS5,
MAP1LC3A, AMPD1, PIK3R4, MED17, GATAD2B, RPS6KA4, ING1, PSMD11, PHGDH, XPO6, GPS2, NOTCH1, LGALS3BP, RAE1, DOCK2, HDAC1, CAPZA1, GTF2H4, KPNA5, CUL3, NUP205, SIRT7, TAF12, U2AF1, SMARCD2,
NAT10, SRSF3, FTO, SMARCA1, INTS1, AHSA1, FYTTD1, EIF2B4, SRSF7, PKP1, RBM14, MCM2, BRD8, PLEC, TNRC6B, TAOK1, RPL31, MYO1C, RPS27, SNX12, THRAP3, ERAL1, NUF2, CDK3, PLK1,
CNOT12, UBE2N, KATNAL2, VASP, KRT85, UBN1, DDX23, ZZZ3, TET2, RFC1, ATG3, CDC23, EEF1A2, CTPS1, TMPO, EHD1, ACTN3, PRKDC, ACTB, HNRNPCL1, RFX1, HUWE1, MVP, HSP90AB2P, AP2A1,
SRSF4, PPAN, G3BP2, VPS36, ATP1A1, KPNB1, HSPE1, SMAD2, EEFSEC, ARAP1, PARVB, POFUT2, TGM3, MED23, RBM17, DENND3, TUBG1, CDK1, DDX24, PHF10, DDX20, SMARCB1, RBM25, EPRS1, XPO5,
THAP1, SRCAP, ELF2, PARP2, LANCL1, ANAPC5, H3-5, TUT4, P4HB, GNAS, PEF1, MARK2, GOLGB1, CPSF4, ANP32B, NFIA, GATA1, COXFA4, RPL19, RPL36, PPM1D, KRT2, GMPS, STRAP, HDAC3,
DDX19B, FOXK1, RBM15B, CKB, HDLBP, SETX, HSP90AA2P, MYO5C, ARF5, CLP1, BUB1, KDM1A, WDR5, NRG1, ZNF326, SMARCA2, PCNA, KMT2D, S100A9, SRP54, TRIP12, ARG1, PUM2, PSMD3, CDK9,
DYNC1LI1, MDN1, COPB2, RBBP6, CDKN2AIP, TOGARAM1, XRCC5, DDX42, WDR77, HDAC2, TAF15, GRB2, NUP88, SET, KRT6A, SF3A2, TERT, EED, VDR, SF3B3, CDC16, CARM1, EIF4A3, DSG4, RPL17,
KIF4A, MAP1S, ABCF1, NFKB1, ANKFY1, NCAPH, PEBP1, RPS6KB2, ABCF3, PSTPIP2, RPL13A, MAGED2, GMDS, CHM, CPSF1, CHD7, EIF5A, PRKCI, LIN7A, RAB11FIP5, LAD1, NEDD4, GTF3C5, EDC4, CLINT1,
RPL10, BZW2, BUB3, ACTR3, RPL8, CUL1, TUBA1C, DSG1, RPL7, CNOT10, PSMC4, CARD10, EIF3I, TTK, AHNAK, DLD, DTYMK, API5, SART1, RPS8, RBM4, USP7, ENAH, MYO3B, PRP4K,
KRT6C, BANF1, CSE1L, EEF1G, PFN1, KARS1, TUBB, RNF130, NCOA3, TFAP4, PARP1, DHX8, DDX19A, GTF3C4, LMNA, SEPTIN9, SIN3B, RBM43, HNRNPC, BAZ1B, ERH, TGM1, HNRNPDL, NSMAF, ATG16L1,
TSG101, MSH6, EPB41L5, TUBA4A, RUVBL1, TMC1, GIGYF1, NEK9, MDH2, CNOT3, TFCP2L1, STAT2, MIF, TERF1, TMEM160, MARS1, SMC1A, KEAP1, PARP4, RPS19, PABPC3, DDB1, SEPTIN7, MYO1B, PRMT1,
PRPF40A, PRCC, RPS20, CAD, DDX39B, RPL28, DNM2, RANBP2, POLR2C, RPL13AP3, PABPC4, UBP1, RPS16, FUS, TIMM50, MOV10, RFC4, KTI12, SMARCD3, PKNOX1, PTCD3, BCL2L2-PABPN1, HNRNPA1, GTF2E2, SMARCAD1,
YWHAQ, MLLT1, FAM120A, PSMC6, FAU, RAD21, UNC45A, LIMS1, UBL4A, CSNK2A2, ATM, PDIA3, RCN2, DNM1L, STK3, HNRNPA2B1, EEF1B2, FUBP1, PARVA, SCAF8, AP3B1, LUC7L2, H1-10, GTF3C3, SF3A3,
SMARCE1, RELB, KRT78, CHD3, ATG2A, HR, USF2, TUBGCP4, KPNA2, WBP2, SRRT, DIDO1, RPL3, PRDM16, UBE2L3, NONO, AGL, HYOU1, HAUS7, DEPDC7, ZNF335, PUF60, ILK, DOCK5, PLOD3,
RPS23, BCL7C, IQGAP2, HNRNPH3, SND1, ARHGEF2, PDCD6, RCC2, RPL12, PABPN1, SUPT16H, CCT7, NAP1L1, H2BC13, U2AF2, MTCL3, PRPF31, DMAP1, CHD4, HTATSF1, MATR3, HNRNPU, CPNE3, EBNA1BP2, TUBA3C,
EIF2S2, TUBB2A, EIF4A1, PICALM, KRT24, THOC2, ALDH1B1, TRIM41, CALR, CDC73, SNAPC4, KHSRP, DSP, TOPBP1, TUBA3E, DOCK8, PNN, ANXA11, MTA2, USP9X, RPF2, ATG7, HADHB, RPL7A, PABPC1,
COPA, NCOR1, NAV3, HIRA, DRG1, LRWD1, HNRNPF, DLAT, EPAS1, DDX5, SOX2, ZHX3, HSPD1, MRPL44, RRBP1, STAG2, HSPA1L, YWHAH, HSPA12A, ATG4B, MYC, SPOP, PRKRA, RPL32, MRPL45,
KANSL1, CAND1, CCT4, SREK1, RPS27L, DGAT2L7P, PPP2R1A, EHMT2, USP48, SRSF9, RUVBL2, EHD4, PDLIM7, ELAVL1, SNRPE, MED14, LRRC15, NUP155, STAG1, RALY, ADNP, TPR, PRPH, C18orf32, YLPM1,
MRPS14, OLA1, RPL11, SERPINB3, RBM7, ASB2, RBBP4, DARS1, AURKB, NACC1, UBA5, MTA3, SLC7A6, DAP3, MED12L, GM2A, HADHA, HSPA4, CCNC, WBP4, GABARAPL2, VPS33B, SLC25A3, PROSER2, IPO5,
EXOSC3, EEF1A1, DHX30, PDIA6, BAZ1A, CLASP2, DNAJA1, TAF9, PFKP, SYNGAP1, BEND5, MBD3, MSH2, SRP9, ATXN1L, RPLP1, MYH9, POLR2E, HELLS, TLN1, SNRPF, SNRPD1, INTS12, SMARCA4, ECT2,
HNRNPUL2, MCM3, SMC3, PURA, NELFCD, PFKM, MRPS22, GSDME, GTF3C1, KRI1, PCBP2, JUP, DNTTIP1, IK, FAF1, HNRNPH2, BAG4, GNA14, MACF1, EIF4G2, GART, FHOD1, SF3B1, PACS1, KRT80,
EIF2AK2, DDX46, PPIA, RPA3, ATRX, ZNF462, CKAP4, GULP1, MRPS2, TOP2B, SEH1L, KRT14, MED12, RXRB, PRKAG1, TFCP2, APEX1, SMARCA5, SERPINH1, MYL6, RPS14, LRRC1, MORF4L1, YBX1, METTL13,
RBM39, CNOT1, ALYREF, CGGBP1, RBM45, GNB3, PKM, CIZ1, SRP68, SF3A1, NDC80, NCAPG, TUFM, OAT, GEMIN6, CFL1, CPSF2, PPA1, SSB, SNRNP70, SSBP1, HNRNPUL1, MDM2, HSP90B1, MAP7D1,
HSPB1, TNPO1, BUB1B, RANGAP1, IGF2BP3, KPNA6, SYNCRIP, MYO15B, RBM22, GPC6, RSL1D1, NR2F2, RIOK1, SMAD3, MTAP, TOPORS, HNRNPA3, CTBP1, INTS8, RPS25, GPI, AIFM1, TXN, TCERG1, HNRNPK,
DIAPH1, BLM, GCN1, SIN3A, KYAT3, PWP1, WRNIP1, TUBB1, H3C2, ITSN1, SCYL2, SRSF2, ANAPC2, HSPA5, MAP7, ATP6V1G2, TMOD3, PKP3, KLHL12, KLF1, SRRM1, YWHAE, FLG, COPS3, PRRC2C,
HNRNPM, NR3C1, RAD50, CDK12, RFC5, AAK1, TANC2, RPS2, ACTR1A, ARID2, POLR1A, DDX50, PCBP1, EIF4A2, TUBB3, RAVER1, PES1, GTF2I, MAP2K3, KRT3, TUBB4B, DCTN2, H1-2, RPL27, PPP6R3,
POLD1, GTF2A1, EWSR1, PAXIP1, IMPDH2, MED13, NRIP1, KRT16, STAT3, KPNA1, MED24, SYMPK, PRDX3, RPS9, SMARCC1, HSD17B10, TCOF1, SUMO1, TSR2, EXOC5, KRT75, CDSN, RBM34, DYNC1LI2, EMD,
RPL6, RPL30, SMC2, CPT1A, SFI1, DDX6, DNAJC7, MYCBP2, FEN1, SENP3, CGN, VSIG8, BRD4, BRCA1, MRPS31, PDXK, PHYHIP, EXOC3, GFAP, RPL24, NCBP1, ACIN1, PTBP3, SNRPC, RBBP7,
EIF5A2, SSUH2, MRPS27, AP1B1, FERMT1, MRPS15, SPEN, RPL29, RFC3, RPL35A, SRSF1, MPP2, RPL3L, CTNNB1, RIF1, BID, TOP1, ATG4A, GOLGA3, SRSF10, KDM5B, RPL15, FTSJ3, NUP107, MRE11,
MTHFD1L, KRT76, RCBTB1, SQSTM1, FIP1L1, PLOD1, SPTAN1, PYGL, SAMHD1, GSPT1, HP1BP3, ZBTB7A, GTF2F1, CWC27, AZGP1, BCL7B, TRIM45, CCT2, ANAPC7, SRPX, SNRPA1, KIFBP, POLR1C, EIF2S1, INTS6,
RBM10, NPM1, RPS13, TARDBP, AKT1, MMP16, HBS1L, MAP2K4, RASSF5, TRAP1, SP3, HMGB1, AGO3, DDX47, MAT2A, SSR4, RBM15, F8, INO80E, NOM1, SNRNP40, GTF3C2, RPL22, NBPF8, DDX17,
EIF2D, TOX4, CDC20, SRRM2, WIZ, MYO5A, BRD7, NUP214, BCAS2, APOBEC3B, SLC25A13, SSR1, POLE2, RBM3, STAB1, PRDX4, TRMT1L, RO60, YY1, RPS5, MED21, RBMXL2, CLOCK, FLG2, LENG9,
COPG1, DOK7, PPP2R1B, SRP72, DNAJC10, BABAM1, KIF21A, SCRIB, RBMX, RPL10A, DLGAP4, KRT9, UHRF2, MELK, PRPF19, ING2, TERF2, KRT1, MAD1L1, PSMD12, PDCD6IP, FANCD2, ARHGEF1, MRPS9, ARID1A,
SEC31B, CYP2C8, NIPSNAP1, HNRNPH1, KRT35, NUP153, SDHA, COPB1, ALDH3A2, DCTN1, RPA1, HCFC2, SNRPG, RBM4B, CTSA, RPL14, ROCK2, RACK1, PCF11, CWC15, ANLN, TRRAP, PSMC1, RPS3, LEFTY2,
PRPF3, NOLC1, PHB1, DIAPH3, DEK, NUP37, RPL18, LRRC59, PSMC2, ALB, TLN2, ARID1B, LRRC47, ORC2, CPSF6, SEC24C, RPS18, BTAF1, APBB1, HIC2, RBBP5, TWF1, EXOSC10, SRP19, CDC27,
TTF2, RBM12B, INTS3, TAF5L, SS18, ATR, HNRNPAB, CABIN1, MAGEE2, MIDEAS, ITCH, CHERP, PPP1CA, IGF2BP1, DPF2, SHROOM3, PKN2, PTBP2, CSTF3, KIF2C, FOXK2, RPL23, GNL3, STK24, MAP1B,
RPTN, PRPF38B, CSNK2A1, CPSF3, RAD18, PHB2, PTBP1, TERF2IP, BCLAF1, PREPL, EXOC7, SNRPD3, RRP12, NFKB2, YBX3, THYN1, PABPC1L, YWHAG, HNRNPA0, YEATS2, HSPH1, SEC23B, GARS1, ARPC2, DLST,
ACTBL2, DDX1, SP1, WDR62, CHAF1A, HIP1R, BRD2, RING1, SF3B2, DAZAP1, SUPV3L1, COPG2, PSMD13, WAPL, POLE, ACTA2, KLHL7, ARC, FYCO1, TFG, LRRC40, ACTA1, CCNT1, SPRR1B, MLKL,
RBM47, BICD1, EPPK1, SMC4, TAF6, PPP3CB, HSPA8, PSMC5, PFN2, UMPS, VPS33A, SRSF6, TRIM24, CLCF1, HSP90AA1, MBD2, TBC1D2B, FLNB, HSP90AB1, UPF2, ZBTB7B, ENO2, NFIC, ENO1, ACAD11,
GEMIN4, PRDX6, SNRPB, CAPG, AFG2A, RTCB, H2BC21, POLR3D, PELP1, RPS4X, SNW1, KRT77, GNL2, NUDT21, RNPS1, CTCF, KRT6B, AFG2B, YAE1, EIF5B, PPP1CC, ATP5F1B, WDR18, ATP5F1A, DHX9,
TRIM28, CTNNA1, SEC24B, MRPS11, ARRB2, NELFB, BCL7A, HEATR4, IQGAP1, ERCC6L, BZW1, RPS6, NBR1, SMTN, ACAT1, APBB1IP, XRCC4, CCT8, RPA2, GUCY2F, CSK, ESR1, DDX41, EEF2, TECR,
EXOC2, NIBAN2, NBN, CDK8, GAS7, AQR, MED4, DNAJC13, CLTC, MED1, AAMP, HSPA4L, PSAP, HSPA6, ACTL6A, NAP1L4, IQSEC1, H3C15, RPL38, NUP210, XRCC6, MAP2K2, CHD1L, RPS7, OGT,
TUBGCP2, MTREX, RPL13, KRT27, PEX14, MRPS21, HSPA7, SHOC2, NIPSNAP2, RNF17, NCAPD2, ZC3HC1, RPL36AL, OXSR1, SRGAP3, NR2F1, RANBP6, ARFGEF2, ARF4, IPO9, TTBK2, IFTAP, G3BP1, FMR1, SNUPN,
HSPA9, NSF, HCFC1, STRBP, NOP56, PABPC5, POLR2A, PELO, GAPDH, PSPC1, GOLGA4, TPX2, KRT10, DOCK7, KIF27, RMDN3, TRUB1, EXOC4, ANAPC1, POGZ, UCHL5, EIF3H, PSMC3, RPLP0, LDLRAP1,
PCMT1, KRT33B, KHDRBS1, WRN, PRKAR2A, NME1, PRPF39, SIPA1L2, RAN, EIF3B, HNRNPL, KRT71, SFPQ, LTV1, IQCB1, MDC1, KRT5, RPL34, CREBBP, DDX3X, EHMT1, RPL18A, SHC1, ETV6, KNL1,
EEF1A1P5, RCOR1, VPS51, UBE2S, PAICS, NUCLEOLIN, ZNF638, RFX5, UNC80, TIAL1, FASN, RPS11, RAB1B, AGO2, HPF1, FANCI, CLASP1, DOCK1, HNRNPR, GTF2B, RPS26, SMCHD1, PRDX2, LARP1, NCOA5,
NSUN5, KRT82, MED16, USP39, VIM, DYNC1H1, RNF32-DT, STIP1, SNX2, THOC6, ZBTB7C, PSMD2, HNRNPD, RPL5, ARFIP1, GTF2E1, NFATC2, TCP1, RPS4Y1, ILF2, NR2C2, EPS8L2, MCCC2, ESR2, MSH3,
KRT13, EIF3L, RPL4, HSPA1B, MAP2K7, CCAR1, UBE2Q1, PRPF8, NOVA1, RPL10L, UBE2M, S100A8, NOP2, SNRNP200, PSMB5, HLTF, MAP1A, SNRNP27, LAS1L, NR2F6, RTRAF, PRPF6, ITPK1, ANP32A, UBC
